eating
Homo sapiens, Harmonizome dataset GeneRIF Biological Term Annotations

Set type: biological term
Association: gene-biological term associations from literature-supported statements describing functions of genes
Measurement: association by literature curation

Genes (61):
- ADIPOQ (adiponectin, C1Q and collagen domain containing)
- APOA2 (apolipoprotein A2)
- APP (amyloid beta precursor protein)
- AVPR1A (arginine vasopressin receptor 1A)
- BDNF (brain derived neurotrophic factor)
- CCK (cholecystokinin)
- CNR1 (cannabinoid receptor 1)
- CNR2 (cannabinoid receptor 2)
- CNTF (ciliary neurotrophic factor)
- CNTFR (ciliary neurotrophic factor receptor)
- COMT (catechol-O-methyltransferase)
- CRHBP (corticotropin releasing hormone binding protein)
- CXCL14 (C-X-C motif chemokine ligand 14)
- CYP2D6 (cytochrome P450 family 2 subfamily D member 6 (gene/pseudogene))
- DRD2 (dopamine receptor D2)
- DRD3 (dopamine receptor D3)
- DRD4 (dopamine receptor D4)
- ESRRA (estrogen related receptor alpha)
- FAAH (fatty acid amide hydrolase)
- FTO (FTO alpha-ketoglutarate dependent dioxygenase)
- GABRG1 (gamma-aminobutyric acid type A receptor subunit gamma1)
- GAD2 (glutamate decarboxylase 2)
- GCG (glucagon)
- GHRL (ghrelin and obestatin prepropeptide)
- GHSR (growth hormone secretagogue receptor)
- HDAC4 (histone deacetylase 4)
- HMOX1 (heme oxygenase 1)
- HTR1A (5-hydroxytryptamine receptor 1A)
- HTR1B (5-hydroxytryptamine receptor 1B)
- HTR2A (5-hydroxytryptamine receptor 2A)
- HTR2C (5-hydroxytryptamine receptor 2C)
- HTR3A (5-hydroxytryptamine receptor 3A)
- HTR3B (5-hydroxytryptamine receptor 3B)
- IGF2 (insulin like growth factor 2)
- INSIG2 (insulin induced gene 2)
- KCNJ11 (potassium inwardly rectifying channel subfamily J member 11)
- LEP (leptin)
- LEPR (leptin receptor)
- MAOA (monoamine oxidase A)
- MC3R (melanocortin 3 receptor)
- MC4R (melanocortin 4 receptor)
- NAMPT (nicotinamide phosphoribosyltransferase)
- NMB (neuromedin B)
- NPPC (natriuretic peptide C)
- NPY (neuropeptide Y)
- NR3C1 (nuclear receptor subfamily 3 group C member 1)
- NTRK1 (neurotrophic receptor tyrosine kinase 1)
- NTRK2 (neurotrophic receptor tyrosine kinase 2)
- NTRK3 (neurotrophic receptor tyrosine kinase 3)
- OPRM1 (opioid receptor mu 1)
- OR7G3 (olfactory receptor family 7 subfamily G member 3)
- PPARG (peroxisome proliferator activated receptor gamma)
- PYY (peptide YY)
- RETN (resistin)
- RIC3 (RIC3 acetylcholine receptor chaperone)
- SERPINA12 (serpin family A member 12)
- SLC6A3 (solute carrier family 6 member 3)
- SLC6A4 (solute carrier family 6 member 4)
- TPH1 (tryptophan hydroxylase 1)
- TPH2 (tryptophan hydroxylase 2)
- TUB (TUB bipartite transcription factor)
